Organism: Rattus norvegicus
Source: miEAA, GO Annotations indirect mature

microRNAs (58):
- rno-miR-135a-5p
- rno-miR-107-3p
- rno-miR-146b-5p
- rno-miR-30c-5p
- rno-miR-27a-5p
- rno-miR-433-3p
- rno-miR-18a-5p
- rno-miR-206-3p
- rno-miR-212-3p
- rno-miR-19b-3p
- rno-miR-429
- rno-miR-27a-3p
- rno-miR-34a-3p
- rno-miR-195-5p
- rno-miR-132-3p
- rno-miR-96-5p
- rno-miR-9a-5p
- rno-miR-208b-3p
- rno-miR-34a-5p
- rno-miR-203a-3p
- rno-let-7a-5p
- rno-miR-7a-5p
- rno-miR-29a-3p
- rno-miR-103-3p
- rno-miR-290
- rno-miR-30b-5p
- rno-miR-24-3p
- rno-miR-7b
- rno-miR-200b-3p
- rno-miR-93-5p
- rno-miR-1-3p
- rno-miR-145-5p
- rno-miR-124-3p
- rno-miR-29b-3p
- rno-miR-133a-3p
- rno-miR-192-5p
- rno-miR-146a-5p
- rno-miR-350
- rno-miR-30a-5p
- rno-miR-450a-5p
- rno-miR-127-3p
- rno-miR-17-5p
- rno-miR-200c-3p
- rno-miR-363-3p
- rno-miR-150-5p
- rno-miR-31a-5p
- rno-miR-182
- rno-miR-215
- rno-miR-21-5p
- rno-miR-141-3p
- rno-miR-27b-3p
- rno-miR-181a-5p
- rno-miR-133b-3p
- rno-miR-98-5p
- rno-miR-133a-5p
- rno-miR-200a-3p
- rno-miR-101a-3p
- rno-miR-23b-5p

microRNA set: regulation of transcription by RNA polymerase II (GO:0006357)
